# norepinephrine binding (GO:0051380)

Organism: Rattus norvegicus
Source: miEAA, GO Annotations indirect mature

microRNAs (1):
- rno-miR-30e-5p
